# Fibroblast, Salivary gland

Organism: Homo sapiens
Source: CellMarker 2.0
Tissue: Salivary gland
Condition: normal

Marker genes (2):
- COL1A1 (collagen type I alpha 1 chain): experiment (PMID 34125151)
- COL1A2 (collagen type I alpha 2 chain): experiment (PMID 34125151)

Cell Ontology: CL:0000057
Papers: DIAPH1 Variants in Non-East Asian Patients With Sporadic Moyamoya Disease. JAMA neurology 2021 (PMID 34125151)
